GO term: DNA-templated transcription initiation
Species: Xenopus tropicalis
Database: Gene Ontology annotations
Description: The initial step of transcription, consisting of the assembly of the RNA polymerase preinitiation complex (PIC) at a gene promoter, as well as the formation of the first few bonds of the RNA transcript. Transcription initiation includes abortive initiation events, which occur when the first few nucleotides are repeatedly synthesized and then released, and ends when promoter clearance takes place.
Identifier: GO:0006352
Synonyms: DNA-dependent RNA polymerase complex assembly at promoter; DNA-dependent transcription, initiation; DNA-templated transcription, initiation; initiation of DNA-dependent transcription; initiation of transcription, DNA-dependent
Parent terms: is a RNA biosynthetic process; part of DNA-templated transcription
Child terms with annotated genes: DNA-templated transcriptional start site selection (1); transcription initiation at RNA polymerase I promoter (4); transcription initiation at RNA polymerase II promoter (42); transcription initiation at RNA polymerase III promoter (8); transcription initiation at mitochondrial promoter (3); transcription preinitiation complex assembly (16)
Aspect: biological process
Evidence codes: IBA biological aspect of ancestor; IEA electronic annotation

Genes annotated directly (4):
- dlx4 (distal-less homeobox 4): involved in, IBA
- gtf2b (general transcription factor 2B): acts upstream of or within, IEA | involved in, IBA
- tbpl1 (TATA-box binding protein like 1): acts upstream of or within, IEA | involved in, IBA
- tbpl2 (TATA-box binding protein like 2): acts upstream of or within, IEA | involved in, IBA

Genes annotated directly: acts upstream of or within, IEA (14):
tbp, polr3h, brf2, taf4b, taf12, polr1f, taf4, taf10, brf1, crcp, taf9b, taf1, polr2g, polr2d

Further genes annotated to more specific terms (47):
atad2 atad2b bdp1 cavin1 ccnh cdk7 dr1 ercc3 fam47e gtf2a1 gtf2a1l gtf2a2 gtf2e1 gtf2e1.2 gtf2e2 gtf2f1 gtf2f2 gtf2h5 gtf3c1 gtf3c2 gtf3c4 gtf3c5 ints12 ints13 ints14
ints6 ints6l ints9 kat7 polr1e polr2b polr2i rrn3 snapc5 taf11 taf1b taf2 taf5 taf6 taf6l taf7L taf8 tet3 tfam tfb1m tfb2m wdr5
